Organism: Bos taurus
Source: Gene Ontology annotations
Aspect: biological process
Evidence codes: IEA electronic annotation; ISS sequence or structural similarity

Genes annotated directly (3):
- DHX36 (DEAH-box helicase 36): involved in, ISS; IEA
- VCP (valosin containing protein): involved in, IEA; ISS
- ZFAND1 (zinc finger AN1-type containing 1): involved in, IEA

GO term: cellular response to arsenite ion
Any process that results in a change in state or activity of a cell (in terms of movement, secretion, enzyme production, gene expression, etc.) as a result of an arsenite ion stimulus.
Identifier: GO:1903843
Parent terms: is a cellular response to arsenic-containing substance; is a cellular response to oxygen-containing compound; is a response to arsenite ion
